Curated Gene Ontology annotations of one organism
Evidence codes: EXP inferred from experiment

extracellular region (cellular component, GO:0005576)
- P0DSP5 (Lectin): located in, EXP PMID:29126937

Organism: Coccinia grandis
